Wbp11
Mus musculus, miEAA, NPInter mature

microRNAs (22):
- mmu-miR-1960
- mmu-miR-195a-5p
- mmu-miR-697
- mmu-miR-764-3p
- mmu-miR-15a-3p
- mmu-miR-1894-3p
- mmu-miR-185-5p
- mmu-miR-497a-5p
- mmu-miR-322-3p
- mmu-miR-6419
- mmu-miR-195b
- mmu-miR-6342
- mmu-miR-15b-3p
- mmu-miR-1943-5p
- mmu-miR-882
- mmu-miR-1966-5p
- mmu-miR-6353
- mmu-miR-1958
- mmu-miR-1906
- mmu-miR-16-1-3p
- mmu-miR-3473a
- mmu-miR-1907
